# CDKL5

Organism: Homo sapiens
Source: Harmonizome dataset PhosphoSitePlus Substrates of Kinases
Set type: kinase
Association: substrate-kinase associations from low-throughput or high-throughput phosphoproteomics data
Measurement: association by data aggregation

cyclin-dependent kinase-like 5. This gene is a member of Ser/Thr protein kinase family and encodes a phosphorylated protein with protein kinase activity. Mutations in this gene have been associated with X-linked infantile spasm syndrome (ISSX), also known as X-linked West syndrome, and Rett syndrome (RTT). Alternate transcriptional splice variants have been characterized. [provided by RefSeq, Jul 2008] (NCBI Entrez Gene Database, 6792)

Genes (3):
- AMPH (amphiphysin)
- CDKL5 (cyclin dependent kinase like 5)
- LRRC4C (leucine rich repeat containing 4C)

Link: http://www.ncbi.nlm.nih.gov/gene/6792
